Cell type: Endothelial cell, Skeletal muscle
Species: Homo sapiens
Database: CellMarker 2.0
Cell Ontology: CL:0000115
Papers: A Human Skeletal Muscle Atlas Identifies the Trajectories of Stem and Progenitor Cells across Development and from Human Pluripotent Stem Cells. Cell stem cell 2020 (PMID 32396864) | High-Dimensional Single-Cell Cartography Reveals Novel Skeletal Muscle-Resident Cell Populations. Molecular cell 2019 (PMID 30922843)
Tissue: Skeletal muscle
Condition: normal

Marker genes (5):
- CDH5 (cadherin 5): experiment (PMID 30922843)
- ESAM (endothelial cell adhesion molecule): experiment (PMID 32396864)
- KDR (kinase insert domain receptor): experiment (PMID 30922843)
- PECAM1 (platelet and endothelial cell adhesion molecule 1): experiment (PMID 30922843)
- TEK (TEK receptor tyrosine kinase): experiment (PMID 30922843)
